mitotic chromosome condensation
Candida tropicalis MYA-3404, Gene Ontology annotations

The cell cycle process in which chromatin structure is compacted prior to and during mitosis in eukaryotic cells.

Identifier: GO:0007076
Parent terms: is a chromosome condensation; is a mitotic cell cycle process; part of mitotic sister chromatid segregation
Aspect: biological process
Evidence codes: IEA electronic annotation

Genes annotated directly (1):
- YCS4 (condensin subunit): acts upstream of or within, IEA
